# glycogen binding (GO:2001069)

Organism: Mus musculus
Source: miEAA, GO Annotations indirect mature

microRNAs (13):
mmu-miR-106a-5p, mmu-miR-106b-5p, mmu-miR-124-3p, mmu-miR-17-5p, mmu-miR-20a-5p, mmu-miR-20b-5p, mmu-miR-291b-3p, mmu-miR-3082-5p, mmu-miR-362-5p, mmu-miR-664-3p, mmu-miR-669d-5p, mmu-miR-874-3p, mmu-miR-93-5p
